Gene set: PMC7024330 F2
Species: Homo sapiens
Database: Enrichr library PFOCR Pathways 2023
Study: PMC7024330
Set type: genes read from a pathway figure of a published paper
Resource: https://pfocr.wikipathways.org/

Genes (11):
- AKR1C18
- AKR1C3 (aldo-keto reductase family 1 member C3)
- AR (androgen receptor)
- CYP17A1 (cytochrome P450 family 17 subfamily A member 1)
- HSD3B1 (hydroxy-delta-5-steroid dehydrogenase, 3 beta- and steroid delta-isomerase 1)
- HSD3B2 (hydroxy-delta-5-steroid dehydrogenase, 3 beta- and steroid delta-isomerase 2)
- HSD3B3
- HSD3B6
- SRC (SRC proto-oncogene, non-receptor tyrosine kinase)
- TF (transferrin)
- TRF
